Limb dysmetria
Homo sapiens, Human Phenotype Ontology gene annotations

A type of dysmetria involving the limbs.

Identifier: HP:0002406
Parent terms: is a Dysmetria
Child terms with annotated genes: Lower limb dysmetria (1); Upper limb dysmetria (1)

Genes with this phenotype in their diseases (19):
- SLC20A2 (solute carrier family 20 member 2): basal ganglia calcification, idiopathic, 1 (OMIM:213600)
- MYORG (myogenesis regulating glycosidase): basal ganglia calcification, idiopathic, 1 (OMIM:213600)
- XPR1 (xenotropic and polytropic retrovirus receptor 1): basal ganglia calcification, idiopathic, 1 (OMIM:213600)
- ITPR1 (inositol 1,4,5-trisphosphate receptor type 1): spinocerebellar ataxia type 15/16 (OMIM:606658, 14/14); spinocerebellar ataxia type 29 (OMIM:117360, 2/2)
- CYP7B1 (cytochrome P450 family 7 subfamily B member 1): hereditary spastic paraplegia 5A (OMIM:270800, 4/16)
- DAB1 (DAB adaptor protein 1): Spinocerebellar ataxia type 37 (ORPHA:363710, frequent)
- NAA60 (N-alpha-acetyltransferase 60, NatF catalytic subunit): basal ganglia calcification, idiopathic, 1 (OMIM:213600)
- JAM2 (junctional adhesion molecule 2): basal ganglia calcification, idiopathic, 1 (OMIM:213600)
- PDGFB (platelet derived growth factor subunit B): basal ganglia calcification, idiopathic, 1 (OMIM:213600)
- KCNC3 (potassium voltage-gated channel subfamily C member 3): spinocerebellar ataxia type 13 (OMIM:605259)
- ZFHX3 (zinc finger homeobox 3): spinocerebellar ataxia type 4 (OMIM:600223)
- PDGFRB (platelet derived growth factor receptor beta): basal ganglia calcification, idiopathic, 1 (OMIM:213600)
- PPP2R2B (protein phosphatase 2 regulatory subunit Bbeta): Spinocerebellar ataxia type 12 (ORPHA:98762, frequent)
- GRM1 (glutamate metabotropic receptor 1): Autosomal recessive congenital cerebellar ataxia due to MGLUR1 deficiency (ORPHA:324262, frequent)
- WASHC5 (WASH complex subunit 5): Autosomal dominant spastic paraplegia type 8 (ORPHA:100989, frequent)
- POLG (DNA polymerase gamma, catalytic subunit): Recessive mitochondrial ataxia syndrome (ORPHA:94125, frequent)
- GBA2 (glucosylceramidase beta 2): hereditary spastic paraplegia 46 (OMIM:614409)
- RRM2B (ribonucleotide reductase regulatory TP53 inducible subunit M2B): Adult-onset chronic progressive external ophthalmoplegia with mitochondrial myopathy (ORPHA:329336, occasional)
- RNASEH1 (ribonuclease H1): Adult-onset chronic progressive external ophthalmoplegia with mitochondrial myopathy (ORPHA:329336, occasional)

Further genes annotated to more specific terms (1):
- NF1 (neurofibromin 1)
